Organism: Homo sapiens
Source: Rat Genome Database disease ontology annotations
Evidence codes: HEP high-throughput expression pattern; IAGP association of genotype and phenotype; IDA direct assay; IEP expression pattern; IMP mutant phenotype; ISO sequence orthology

Genes annotated directly (68):
- EFNB2 (ephrin B2): disease progression, IEP PMID:23631129
- SPEN (spen family transcriptional repressor): disease progression, IEP PMID:32641685
- EP300 (EP300 lysine acetyltransferase): IAGP from ClinVar PMID:24952746
- SNRPF (small nuclear ribonucleoprotein polypeptide F): IEP PMID:24080422
- KMT2D (lysine methyltransferase 2D): IAGP from ClinVar PMID:27647909
- RAD52 (RAD52 DNA repair protein): severity, IEP PMID:25026830
- TP53 (tumor protein p53): IAGP from OMIM; IAGP from ClinVar PMID:10411893; IAGP from ClinVar PMID:10761705; 5 more
- FOSL2 (FOS like 2, AP-1 transcription factor subunit): IEP PMID:30326930
- TERT (telomerase reverse transcriptase): IEP PMID:26621837
- MIR222 (microRNA 222): IEP PMID:29115464
- MIR132 (microRNA 132): treatment, IMP PMID:29442000
- DAB2IP (DAB2 interacting protein): disease progression, IEP PMID:28586035
- ERBB3 (erb-b2 receptor tyrosine kinase 3): disease progression, IEP PMID:24825912
- KDR (kinase insert domain receptor): disease progression, IEP PMID:16480593
- MIR196A2 (microRNA 196a-2): exacerbates, IAGP PMID:24328526
- RAC1 (Rac family small GTPase 1): exacerbates, IEP PMID:19506399
- EZH2 (enhancer of zeste 2 polycomb repressive complex 2 subunit): disease progression, IEP PMID:21300475
- WRAP53 (WD repeat containing antisense to TP53): IEP PMID:28607398
- PIK3CA (phosphatidylinositol-4,5-bisphosphate 3-kinase catalytic subunit alpha): IAGP from ClinVar PMID:15016963
- MAP2K4 (mitogen-activated protein kinase kinase 4): ameliorates, IAGP PMID:21702039; IAGP PMID:27373035
- MIR423 (microRNA 423): disease progression, IEP PMID:30326930
- ATM (ATM serine/threonine kinase): IEP PMID:19142888; IEP PMID:29230817 | treatment, IEP PMID:28820634
- GRIN2A (glutamate ionotropic receptor NMDA type subunit 2A): IEP PMID:26681223
- CCND2 (cyclin D2): disease progression, IEP PMID:20473882
- NOS2 (nitric oxide synthase 2): IAGP PMID:25446398
- FGFR4 (fibroblast growth factor receptor 4): severity, IEP PMID:26535066
- MIR154 (microRNA 154): disease progression, IEP PMID:32214824
- ATR (ATR checkpoint kinase): treatment, IEP PMID:28820634
- XPC (XPC complex subunit, DNA damage recognition and repair factor): susceptibility, IAGP PMID:17882560
- CXCR4 (C-X-C motif chemokine receptor 4): disease progression, IEP PMID:26611644 | exacerbates, IEP PMID:15978137
- SRC (SRC proto-oncogene, non-receptor tyrosine kinase): disease progression, IEP PMID:27078847
- CD163 (CD163 molecule): exacerbates, IEP PMID:28395580
- SNRPG (small nuclear ribonucleoprotein polypeptide G): IEP PMID:24080422
- GSTM1 (glutathione S-transferase mu 1): IEP PMID:24711137
- SNRPD1 (small nuclear ribonucleoprotein D1 polypeptide): IEP PMID:24080422
- TET2 (tet methylcytosine dioxygenase 2): severity, IMP PMID:32774157
- SMARCA4 (SWI/SNF related BAF chromatin remodeling complex subunit ATPase 4): IAGP from ClinVar PMID:21163964
- BCL2 (BCL2 apoptosis regulator): disease progression, IEP PMID:12099337
- BTK (Bruton tyrosine kinase): HEP PMID:33096113
- JAK2 (Janus kinase 2): severity, IEP PMID:30123088
- FUBP1 (far upstream element binding protein 1): exacerbates, IEP PMID:26469968
- CALR (calreticulin): disease progression, IEP PMID:31956372 | exacerbates, IEP PMID:31632490
- PPIA (peptidylprolyl isomerase A): IEP PMID:31063269
- CSF1R (colony stimulating factor 1 receptor): treatment, IDA PMID:22267178
- MIR31 (microRNA 31): ameliorates, IMP PMID:25098679 | disease progression, IEP PMID:31129965
- TRPA1 (transient receptor potential cation channel subfamily A member 1): disease progression, IEP PMID:27390592
- MST1R (macrophage stimulating 1 receptor): IAGP from ClinVar; IAGP from ClinVar PMID:25741868 | susceptibility, IAGP from OMIM
- BRCA1 (BRCA1 DNA repair associated): IAGP PMID:28857155
- TNFAIP3 (TNF alpha induced protein 3): treatment, IEP PMID:26149137
- CR2 (complement C3d receptor 2): susceptibility, IAGP PMID:23612877
- KMT2C (lysine methyltransferase 2C): IEP PMID:31646828
- KDM3A (lysine demethylase 3A): severity, IEP PMID:21541331
- NOS3 (nitric oxide synthase 3): IAGP PMID:25446398
- ARID1A (AT-rich interaction domain 1A): disease progression, IEP PMID:31213911
- CYP2E1 (cytochrome P450 family 2 subfamily E member 1): IAGP PMID:26582733
- FLT1 (fms related receptor tyrosine kinase 1): disease progression, IEP PMID:16480593
- MUC5B (mucin 5B, oligomeric mucus/gel-forming): ISO PMID:19068094
- MAPK14 (mitogen-activated protein kinase 14): treatment, IMP PMID:32449282
- XRCC1 (X-ray repair cross complementing 1): sexual dimorphism, IAGP PMID:16796765 | susceptibility, IAGP PMID:17630853; IAGP PMID:24175791; IAGP PMID:27356695 | treatment, IAGP PMID:29108254
- STAT3 (signal transducer and activator of transcription 3): severity, IEP PMID:30123088
- CLPTM1L (CLPTM1 like): IEP PMID:26621837 | susceptibility, IAGP PMID:26545403; IAGP PMID:26621837; IAGP PMID:31270100
- CHRNA5 (cholinergic receptor nicotinic alpha 5 subunit): susceptibility, IAGP PMID:25329654
- SNRPE (small nuclear ribonucleoprotein polypeptide E): IEP PMID:24080422
- GPX1 (glutathione peroxidase 1): susceptibility, IAGP PMID:33616746
- VEGFA (vascular endothelial growth factor A): disease progression, IEP PMID:16480593; IEP PMID:23631129 | severity, IEP PMID:30123088
- BRAF (B-Raf proto-oncogene, serine/threonine kinase): IAGP from ClinVar PMID:12068308
- MICA (MHC class I polypeptide-related sequence A): IAGP PMID:19000729
- DDR2 (discoidin domain receptor tyrosine kinase 2): IEP PMID:18023033

Shown not to apply (3):
- GSTM1 : no association, IAGP PMID:19448408
- NOS2 : no association, IAGP PMID:25446398
- NOS3 : no association, IAGP PMID:25446398

Disease: nasopharynx carcinoma
A pharynx cancer that is located in the nasopharynx, the uppermost region of the pharynx or throat, where the nasal passages and auditory tubes join the remainder of the upper respiratory tract.
Identifier: DOID:9261
Synonyms: cancer of nasopharynx; cancer of the nasopharynx; malignant nasopharyngeal tumor; malignant neoplasm of nasopharynx; nasopharyngeal cancer; nasopharyngeal cancers
Parent terms: is a respiratory system cancer; is a pharynx cancer; is a carcinoma; is a Nasopharyngeal Neoplasms
